GO term: Sm-like protein family complex
Species: Drosophila melanogaster
Database: Gene Ontology annotations
Description: A protein complex containing members of the Like-Sm family of proteins, which includes both the Sm proteins and the Lsm proteins, and which generally form hexameric or heptameric ring structures which bind to RNA. While some of these ring complexes may form independently of RNA, many only form in association with their target RNA. In addition to Lsm-family proteins, many of these complexes contain additional protein members. Members of this family of complexes include the snRNPs which comprise the majority of the spliceosome. Others are involved in the 5' to 3' degradation pathways of mRNAs in the cytoplasm and of unspliced transcripts in the nucleus, as well as other diverse roles.
Identifier: GO:0120114
Parent terms: is a protein-containing complex
Child terms with annotated genes: small nuclear ribonucleoprotein complex (95); SMN complex (8); pICln-Sm protein complex (5); SMN-Gemin2 complex (2); SMN-Sm protein complex (11); Lsm2-8 complex (3); Lsm1-7-Pat1 complex (5)
Aspect: cellular component
Evidence codes: IEA electronic annotation

Genes annotated directly (1):
- SmF (Small ribonucleoprotein particle protein SmF): part of, IEA

Further genes annotated to more specific terms (104):
barc bin3 Brr2 CG10418 CG10466 CG11586 CG12204 CG12320 CG17764 CG17768 CG1896 CG2021 CG31922 CG3198 CG34313 CG3436 CG4291 CG44249 CG4849 CG6610 CG6674 CG6686 CG7564 CG9344 Dim1
Gem2 Gem3 Gem4b Gem4c Glos Hexim hoip holn1 icln Larp7 LSm1 Lsm10 Lsm11 LSm3 LSm7 noi obe Phf5a pps Prp18 Prp3 Prp31 Prp39 Prp40 Prp6
Prp8 rig Rox8 Sf3a1 Sf3a2 Sf3b1 Sf3b2 Sf3b3 Sf3b5 SmB SmD1 SmD2 SmD3 SmE Smn snf snRNA:7SKa snRNA:U11 snRNA:U12 snRNA:U1:21D snRNA:U1:82Eb snRNA:U1:95Ca snRNA:U1:95Cb snRNA:U1:95Cc snRNA:U2:14B
snRNA:U2:34ABa snRNA:U2:34ABb snRNA:U2:34ABc snRNA:U2:38ABa snRNA:U2:38ABb snRNA:U4:25F snRNA:U4:38AB snRNA:U4:39B snRNA:U4atac snRNA:U5:14B snRNA:U5:23D snRNA:U5:34A snRNA:U5:35D snRNA:U5:38ABa snRNA:U5:38ABb snRNA:U5:63BC snRNA:U6:96Aa snRNA:U6:96Ab snRNA:U6:96Ac snRNA:U6atac snRNA:U7 snRNP-U1-70K snRNP-U1-C SNRPG Spx
U2A U4-U6-60K wcd wmd
